Organism: Homo sapiens
Source: Harmonizome dataset NURSA Protein Complexes
Set type: protein complex
Association: protein-protein complex associations by identification of protein in complex recovered using IP-MS
Measurement: protein complex by immuno-precipitation followed by mass spectrometry

Genes (250):
ACTB, ACTC1, ACTL6A, ACTN4, AHNAK, ALDOA, ALPI, ALYREF, AMBRA1, ANXA1, ANXA2, API5, ARHGEF2, ASNS, ATP8A2, BANF1, CALM3, CALR, CAND1, CBR1, CCAR2, CCT3, CCT5, CCT6A, CFL1,
CKAP5, CLTC, CNOT1, COPB1, COPZ1, CSE1L, CSRP1, CSTA, DCD, DDB1, DDI2, DDX17, DDX39A, DDX3Y, DDX5, DHX15, DIAPH3, DSP, DYNC1H1, DYNLL2, EEF1A1, EEF1A2, EEF1D, EEF1E1, EEF1G,
EEF2, EFTUD2, EIF3E, EIF4A1, EIF4A2, EIF4A3, EIF5AL1, EIF6, ELAVL1, ENO1, ENO3, EPRS1, EZR, FASN, FTH1, FTL, FUBP1, GANAB, GAPDH, GARS1, GATAD2A, GCN1, GPI, GTF2I, GTF3C5,
H2AC8, H2BC10, H4C16, HDAC1, HLTF, HNRNPA1, HNRNPK, HNRNPM, HNRNPR, HNRNPU, HSP90AA1, HSP90AB1, HSP90B1, HSPA1B, HSPA1L, HSPA5, HSPA6, HSPA8, HSPB1, HSPD1, IARS1, IGFBP3, ILF2, ILF3, INTS6,
KHDRBS1, KHSRP, KIF23, KPNB1, LARS1, LDHA, LDHB, LMNA, LPIN1, LPIN2, LPIN3, LYZ, MAGED2, MAP1B, MARCHF10, MARS1, MATR3, MKI67, MRE11, MSH2, MSN, MYG1, MYH9, MYL6, NACA,
NDRG1, NELFB, NELFE, NIBAN2, NME1, NOL11, NPM1, NUCLEOLIN, NUMA1, OGFR, P4HB, PARP1, PCBP1, PCBP2, PCNA, PDCD6, PDIA4, PEBP1, PFN1, PGK1, PHGDH, PLOD3, PPIA, PPIB, PRDX1,
PRDX2, PRDX6, PRKCSH, PSAT1, PSMC6, PTBP1, RAB7A, RACGAP1, RAN, RANGAP1, RARS1, RBBP4, RBMXL1, RFC3, RIF1, RPL10A, RPL12, RPL14, RPL17P39, RPL21, RPL22, RPL23, RPL23A, RPL27, RPL3,
RPL30, RPL37A, RPL38, RPL7, RPL7A, RPL8, RPLP0, RPLP1, RPLP2, RPS13, RPS14, RPS18, RPS19, RPS2, RPS20, RPS23, RPS25, RPS27A, RPS4Y1, RPS7, RPS8, RPSA, RRM2, RUVBL1, RUVBL2,
S100A11, S100A9, S100P, SCAF8, SERBP1, SET, SF3A1, SF3B1, SF3B3, SFPQ, SLC3A2, SMC1A, SND1, SNRNP200, SNRPD1, SNRPD3, SNRPE, SOD1, SRP14, TACC2, TALDO1, TAOK1, TAOK3, TARDBP, TCF3,
TCP1, TKT, TNXB, TOP2A, TOP2B, TPI1, TPR, TRIM21, TRIM28, TRIP13, TUBA1B, TUBA3E, TUBB, TUBB4B, TXN, UBA1, VCP, VIM, WDHD1, WRNIP1, XPO1, XRCC6, YTHDC1, YWHAB, YWHAE

Gene list: BL1823 (TAOK3)
